Gene set: mpp7
Organism: Homo sapiens
Source: Harmonizome dataset GeneRIF Biological Term Annotations
Set type: biological term
Association: gene-biological term associations from literature-supported statements describing functions of genes
Measurement: association by literature curation
membrane protein, palmitoylated 7 (MAGUK p55 subfamily member 7). Membrane-associated guanylate kinases (MAGUKs) are important adaptor proteins involved in the assembly of protein complexes at sites of cell-cell contact. They are found in synapses, adherens junctions, and tight junctions. All MAGUKs contain at least 1 PDZ domain, an SH3 domain, and a GUK domain, and many contain 1 or 2 L27 domains, which are involved in multimerization of MAGUKs. MPP7 belongs to the p55 stardust subfamily of MAGUKs, which is named for a Drosophila gene required for establishment of cell polarity in the developing fly embryo (Bohl et al., 2007 [PubMed 17237226]).[supplied by OMIM, Mar 2008] (NCBI Entrez Gene Database, 143098)

Genes (4):
- MPP7 (MAGUK p55 scaffold protein 7)
- LIN7A (lin-7 cell polarity scaffold A)
- LIN7C (lin-7 cell polarity scaffold C)
- DLG1 (discs large MAGUK scaffold protein 1)
